Organism: Homo sapiens
Source: Enrichr library DisGeNET
Set type: genes associated with a disease
Resource: https://www.disgenet.org

Genes (11):
DICER1 EWSR1 HES1 HEY1 KMT2D LIN28A NOTCH2 PMS2 PON1 PTCH1 SMO

Set: Medulloepithelioma
